Nifedipine
Homo sapiens, Harmonizome dataset CTD Gene-Chemical Interactions

A dihydropyridine that has formula C17H18N2O6. (Chemical Entities of Biological Interest Ontology, CHEBI_7565)

Link: http://ctdbase.org/detail.go?type=chem&acc=D009543
Set type: chemical
Association: gene-chemical associations by manual literature curation
Measurement: association by literature curation

Genes (68):
ABCC3 MYH11 SLC22A5 NOS2 DRD3 CAMK2A FGF7 MYH10 HDAC4 CYP1A2 BAX IGF1 HNMT SLC22A3 CYP1B1 PRL TNF SLC22A1 IGF2 VIM SOD2 AKT1 DRD2 CYP3A4 CYP2C9
GSTP1 CLU MYC AVP CYP1A1 KCNA3 NOS3 CYP2E1 CREB1 STAR ABCB11 NFKBIA CACNA1C DMD CYP2D6 CYP2C8 HGF MYL9 BDNF NEFL ELK1 MMP9 FOS SCN5A EDN1
FGF2 GFAP BCL2 SLC22A4 NEFM MAPK1 NAMPT MAPK3 TP53 DDIT3 RELA REN NGF ABCB1 HSPA5 CASP3 NR1I2 EIF2AK3
